Organism: Macaca mulatta
Source: Gene Ontology annotations
Aspect: molecular function
Evidence codes: IEA electronic annotation

Genes annotated directly (1):
- CRPPA (CDP-L-ribitol pyrophosphorylase A): enables, IEA

Further genes annotated to more specific terms (8):
- CDS1 (CDP-diacylglycerol synthase 1)
- CDS2 (CDP-diacylglycerol synthase 2)
- CMAS (cytidine monophosphate N-acetylneuraminic acid synthetase)
- PCYT1A
- PCYT1B
- PCYT2
- TAMM41 (TAM41 mitochondrial translocator assembly and maintenance homolog)
- TRNT1 (tRNA nucleotidyl transferase 1)

GO term: cytidylyltransferase activity
Catalysis of the transfer of a cytidylyl group to an acceptor.
Identifier: GO:0070567
Parent terms: is a nucleotidyltransferase activity
Child terms with annotated genes: choline-phosphate cytidylyltransferase activity (2); ethanolamine-phosphate cytidylyltransferase activity (1); phosphatidate cytidylyltransferase activity (3); CCA tRNA nucleotidyltransferase activity (1); N-acylneuraminate cytidylyltransferase activity (1); D-ribitol-5-phosphate cytidylyltransferase activity (1); CCACCA tRNA nucleotidyltransferase activity (1)
